Organism: Mus musculus (genes given as human orthologs)
Source: Harmonizome dataset Allen Brain Atlas Adult Mouse Brain Tissue Gene Expression Profiles
Set type: tissue
Association: gene-tissue associations by differential expression of gene across tissues
Measurement: gene expression by in situ hybridization

High expression (573):
ADGRF1, EPHB6, ADNP, DOC2A, IMP4, TMEM63C, PIGH, KRT80, C1orf50, CRISP1, TMEM238, SLC22A1, TBC1D24, SCARF2, GPR82, DYNLT5, GLI3, ADGRL1, TNPO2, CCDC185, TMEM74, PGPEP1L, MTERF2, SPACA4, ST6GAL2,
ATP23, ISG20L2, MYL4, ATP6V0C, VPS4B, NDST1, KIAA1217, TLR2, COL12A1, TEX10, RGS11, MYBPHL, SLC2A9, ZNF287, KCTD17, UXT, ORC4, PGK1, DKK3, HIVEP1, MEFV, TEDC1, ASAP2, SNUPN, TMEM50A,
GPR139, TM4SF5, OXLD1, SNX13, SLA, CORT, MED11, SFT2D1, GRIK3, COMMD4, FAM131B, CHSY3, IL11RA, DYRK2, KRT34, CD22, HERC4, ESF1, ELP5, FRRS1L, BMP3, LACTB2, RPL7L1, ARHGAP25, LYPD8,
LDHA, ITSN2, ADRA1A, GRK6, TRIM23, GMPR, KCTD20, PIANP, BRME1, KBTBD12, FANCD2, ADAM18, OR2T6, DPY19L1, MAP3K10, ME3, P3H2, LENG9, CTBS, SUB1, CDH11, IGSF21, TAS2R10, ATP5MK, CRKL,
NT5C3A, BRK1, SAA2-SAA4, NSD3, PDE7A, UBE2K, CDON, AFG2A, HSPA4, YPEL1, CDH10, KIAA0319, ALG10, SLC50A1, SERINC2, PXMP4, UQCC4, FBXO4, UBE2E2, B3GALT2, SNAI3, HS3ST2, UBN1, FGF17, NUDT11,
GINS1, SLC2A6, SYNGR1, PPME1, AGBL4, CFAP251, HNRNPLL, SGTB, TLE4, SDK2, RHOU, VPS35, AHR, DPYS, CNRIP1, ETF1, EPCAM, PRICKLE1, PTGS1, EGLN3, PPP3CB, HTATIP2, GALNT9, ASAP1, GFRA2,
DIP2B, TREML2, DTWD2, PER3, TSC2, NMT1, CHD9, TRAK2, SPOCK1, CDK2AP2, ARPC3, BUB1B, ACTR6, DACT1, SMAP1, PRSS33, NOPCHAP1, MAP1LC3A, CSMD1, NEIL2, RASAL1, GATA1, OPN1LW, PDE12, ANTXRL,
RNF216, DMAC1, FRMPD4, TEX28, DTX4, RNF133, STK40, SACK1C, AP4E1, ATL1, GADL1, KCNIP3, TPR, PGAM5, ANKRD27, GCFC2, SYNGR4, CHIC2, SRR, TRIM38, LDLRAD4, EPN2, MSL3, MAP6, GRB2,
NFE2L1, TRMT9B, PIP4K2C, PCLO, RAB26, NT5C, OSTM1, SREBF2, GTPBP2, PSIP1, OGA, TBR1, WNT10A, TTC9B, PTP4A1, TMEM121, SSTR4, RILPL2, DMXL2, CABIN1, SULF2, NUDT19, DDX20, KIF20A, MMP16,
GNGT1, RTN3, MPEG1, IFT54, ARL8B, KAT7, HPRT1, MARCHF6, LRFN2, C11orf52, OTUD4, NCBP2, KLHL20, MTR, ATP6V0D1, SACK1B, PSMD8, GOLM2, SAG, RPS6KA3, NOL4, AIP, CFAP90, PFKL, ZMAT2,
PTK2, GNB1, TSPAN5, CWC25, RPS19BP1, ROS1, UBQLN4, RUNX2, TRUB2, VPS51, TSGA10IP, MPHOSPH9, KLHDC3, AKT3, SH3BGRL3, PEX26, TCP1, TMTC2, GTF3C1, UMODL1, PDGFC, PTGES, LYPD6, GRAP, DNAH14,
TEX38, SLCO6A1, SEL1L, ANXA7, SV2B, COPS7A, ZDHHC16, WASF1, RTN4RL2, ZDHHC24, CDKL3, CCNY, FAM234B, NANOG, ARNT2, MED13L, MRC2, CTC1, SAMD12, KLF10, METTL9, SLC25A16, PCCA, PPP1R21, WNT7B,
OR1Q1, DDX28, PODN, DCUN1D3, NEB, RIBC2, MARS2, PDPK1, TYROBP, CARNMT1, CYB5A, TGM6, TLK1, NACC1, DXO, ITGAD, ITIH1, LOC646862, LIMCH1, PPP3R1, MTDH, STMN1, DYNLL1, GPATCH1, OGFRL1,
PCNX2, INTS15, RPRM, DSG3, SCN2A, CEP89, OTUB2, TUBGCP2, DENND4B, ZNF407, PRSS12, CLCF1, HOXD4, WDR48, FBXW9, CHN1, CYFIP2, FFAR3, INPPL1, MAPK11, VIPR1, FZD6, NPTX1, KCTD13, CYP4F2,
MTMR6, ZER1, NTAQ1, GZF1, FAM163B, RANBP9, DLC1, SATB2, RAB33A, IPO5, PPID, CCDC57, MBIP, SYT16, LARGE1, CDK13, JCAD, XTBD1, HCFC2, SORCS3, PTH, RAB33B, KLHDC1, TRMT10C, TANGO2,
ZNF688, SLC60A1, USP34, USP12, SIRPA, CWH43, ZC3H12D, SPATA31F1, USP46, PRSS35, S1PR3, PKP4, CDK1, SLC30A10, LMAN1L, KCNH7, SNX10, SLC30A5, AK9, CCDC80, SPON1, PSMB10, MDGA2, CTNNA2, OXR1,
CETN1, RALA, ASB7, CSGALNACT1, CDK8, CREG2, ADAMTS7, RPTOR, FAM13C, NEURL1B, BRI3, LSM11, HDAC10, ALDH3B1, LEP, NEU1, MOB3C, JAKMIP2, RNPEP, RAPGEF1, CSNK1A1, CCL5, SPRED3, KIAA1549L, MTMR12,
TMEM151A, PPM1K, RBBP9, WDR47, CDK11A, EVI5, CAP2, SNCA, GALNT14, ADCY2, TP53INP2, TTK, SUSD5, CXCL12, GNG12, CPXCR1, VPS45, RIOX1, TSSK4, C8orf34, SLC35F5, YY1, CASC3, GPR176, FMN2,
CRYL1, NCALD, MAP2K3, ETV5, SCN3A, ZMYM2, ZNF711, TIMM13, TMEM150A, HDAC4, BBS1, BSN, ADAM10, ICA1, KREMEN1, LMLN, VAMP2, VPS13A, LTK, WDCP, WIPI2, MYO3A, PPP1R37, NETO1, IRF2BPL,
TACR2, RAB1A, DKKL1, MOB1A, ECD, TXNDC17, KIF21B, CHRNA5, USP14, HK1, CD40LG, PUS3, WSB2, S100A6, AZIN1, STX6, CACNG3, RTL6, OCEL1, DNMT3L, PHRF1, L3MBTL4, LIN54, SDHB, ADD1,
NHLRC3, NCAPG2, CAPZB, IQCE, P4HA1, KCNB2, ZNF365, CCDC32, RNASE12, HECW2, TCAF1, KCNMB4, LEMD3, MPHOSPH10, FER, IRF4, MMP7, OR1L6, VHL, NXPH2, AGRP, STRN4, OPA3, MRPL38, WDR19,
CCDC124, LANCL2, CNTN1, DUSP7, YWHAE, CENPB, TMEM64, PRKD1, TRIM50, FCRLA, RNF114, TJP1, PMS2, RHOT2, SLC6A18, COG3, ACTL7A, PIP4K2A, USF2, PRKCB, SLC26A1, CASP6, TOGARAM1, RAD18, ARPP19,
ABCD2, SLC25A44, CXCR4, SNW1, DUSP23, CIPC, RSF1, RNF186, PDAP1, TSHR, NCAM2, HMMR, KCNH3, SEMA4B, ZBTB43, PALM3, BTBD10, HIVEP3, FBXL2, SIRT7, GRM3, RUBCN, FBLN2

Low expression (482):
SHMT2 DTD2 NLRP5 BIRC7 GCAT FRG1 RPE65 ZBBX WFDC8 KLRD1 EIF4EBP2 PRLR CENPQ OR13D1 NUTF2 OR52B2 CCDC169-SOHLH2 MEPE FBXO5 PACRGL USP18 APOE DOK7 G6PC2 PLA2G7
ORAI1 CFAP43 PRELP NFE2L2 PARD3 PARP16 VWA5B1 KPTN EPHX3 ARFIP1 KMT5C TMPRSS6 IL10RB UBQLNL SNX27 SERPINA5 CNDP1 CST3 GFI1B LDOC1 MAGEB18 ITIH2 WNT1 TTLL3 ATP1B2
BLOC1S5 PUDP KCNE2 CBR1 C5 PDK4 NCR1 OR10C1 ZNF598 OR51A7 LOC102723903 RCL1 LCP1 MED31 JADE1 PATL2 PTGIS RNF115 CDH17 TSPAN9 PIEZO2 ATP1A4 FSHB RHOD KRT25
STMN4 AEBP1 PFKFB1 ERCC6L CHLSN ZNF358 CLN3 RETN SRGAP1 SLC6A9 COA4 GBP6 DCDC1 TNS2 ARL9 VDR ORC3 NFKBIE CATSPERB ANKUB1 TTR PRR15 HMGCS2 AOX1 KRCC1
GLUL GBP4 ZNHIT6 INPP5F CD36 DPY19L4 ID4 ABCC2 RCAN3 COMMD5 GJA1 NAGA FAM178B CAV1 PHKB FARS2 ABL1 HES7 PARVA PRSS41 SLC26A2 MANBA DBI SLC17A6 GRAP2
EEF1D SH3BP1 CCDC63 PDC TMEM41A CASTOR1 CARNS1 LMO2 DPH6 TPP1 ENGASE FBLN5 CLDN8 PLTP LIM2 A1CF DCXR ISOC1 DLX5 NR4A2 CRYBG1 RBPMS2 ENPP5 PTGDS TREML1
IL1R1 SCNN1A FASTKD4 PRRG4 RAB3IL1 MATN3 MRPL35 BMP15 CHDH UNC119 CARD9 GPR37L1 CLEC12B CYP39A1 TEFM NOP53 RPL12 PIF1 HEMK1 IVD IL2RB RAF1 FMOD PRR5 SLCO4A1
PTTG1IP EML6 PHACTR2 HLCS VWA1 TKTL2 PALM2AKAP2 YWHAZ C5AR1 ATL3 MAP3K11 RAB27A TARS1 RENBP EGFL8 CYP26B1 PKD2L1 CLU PRRX2 CIAO1 TKFC SLC4A4 CCDC78 GPR84 BUB1
SASS6 TMEM207 KCTD19 PPOX COL11A1 TIMM50 TNFRSF11B SLC2A4 ME2 GUCY2F TRIML1 GAS1 CHPT1 ACSS3 ETS1 GINS4 KCNK13 LEMD2 HAPLN2 ZNF521 NAT8 HDAC1 CDKN2D MED12 POU2AF1
SLAIN1 POU2AF2 DCDC2 ZNF667 C19orf47 SPTA1 MRPS35 ATP1A2 CLIC6 PTAFR FBLN1 ITIH5 PLAAT3 ZC3H12C AS3MT SEC31B ATP5PF RSPO3 ARHGAP24 CACHD1 NUP43 FGF1 ADCY4 ZUP1 EPB41L5
EPHX1 CCNA1 SLC17A2 SPAG6 ICAM2 SLC13A3 BTD OCLN CFD MAP2 CALB2 GHSR VASH2 BCAM TFB1M EXOSC3 ENKD1 ZDHHC20 PRDX6 RAB43 PUM3 PSMD4 ELOVL1 NEK4 ABHD14B
FN1 RHOG SGCG AQP4 CNIH1 GALNT1 DYNLT2B MED12L NXN SLC9A3 UBE2R2 SHH GGT6 GNAS SERINC5 ANKRD65 ACSL3 PLLP ZFP37 MAGEB1 ARMH4 BAMBI UGT1A3 PACSIN2 OVCH2
SELENOP ZBTB14 CCDC127 DHRS7C SPARC EPHA1 UBN2 FOSL1 LCN10 ESM1 MEF2B HDC SLC19A1 SFXN4 S100A9 PRMT7 SDSL ZIC2 MCM5 HES6 MGAT1 AGPAT2 GJA5 SFPQ RSU1
VMA22 TRPT1 REC8 SLC29A1 BIN1 ASF1B FMO4 KANK2 SLC6A4 FRMD4A KCNJ16 C3 CHRNA1 TAF4B CLDN14 TM4SF4 BTG1 DUS1L APPL2 ADA BMP6 TXLNA MSL1 HMOX2 CD81
PARD6G TRAF3IP3 NUP155 TP53BP2 ECHS1 CCL19 IL33 HOXC4 KXD1 CNTFR DDX60 FIGN FOXD3 RPUSD4 TMEM108 OR56A3 CGNL1 TMEM205 DDX17 NHERF2 VCAM1 DBP HNRNPD COPZ2 HGSNAT
ADGB ANK1 AK3 SLC34A2 CDH22 DIP2C FBF1 LHX9 MCRIP2 CFL2 FANCE AAMDC SLC41A3 SLC2A5 CYSLTR1 RND3 COL1A2 RGCC GJC3 TMED4 CELA1 POMC MNS1 LRRC49 BBS2
ATP6V1C1 SNRNP25 RD3 AMN BLMH LAMA1 EPHB4 KICS2 KLHDC8A PP2D1 FXYD1 PSPC1 SLC35G1 TYW1 SHCBP1L INTS9 NR2E3 SLC45A2 ABRAXAS2 EFEMP2 PNPLA2 FBXO44 GPR108 RPA2 VLDLR
LOC100132146 TRAPPC2L AMPD2 TMEM95 NME4 CLEC6A CABP7 SFT2D2 DOK1 MRPS24 SARDH MAP4K4 GNRH1 TANC1 PEG10 C11orf65 MAPK8IP2 QKI GCKR SDC4 SARNP SPO11 CIMIP4 FOXO4 MAP4K1
CYP2S1 GK MRPL39 SLC27A2 CACNB2 TARM1 CFAP58 SMTN CAND2 RTL4 RNF185 HSPB8 GPR37 ECI2 BBC3 OLFML1 SUOX MICU2 NANS DMC1 TMCC2 CFI RBP3 NDUFS8 EIF4G2
QPRT WFDC1 GPX7 TERF2IP C6orf15 PIERCE2 HMG20B

Gene set: Prelimbic area, layer 6a
